# Tshz3 (teashirt zinc finger family member 3)

Organism: Mus musculus
Source: RegNetwork

Targets (2):
Myog, Smarce1
